Organism: Homo sapiens
Source: DSigDB
Evidence: approved drug, PubChem bioassay activity

Targets (1):
- PTGFR (prostaglandin F receptor)

Compound: latanoprost
